Human astrovirus 4: curated Gene Ontology annotations
Source: UniProt-GOA
Evidence codes: ISS sequence or structural similarity

T=3 icosahedral viral capsid (cellular component, GO:0039617)
- ORF2 (Capsid polyprotein VP90): located in, ISS

host extracellular region (cellular component, GO:0043655)
- ORF2: located in, ISS

clathrin-dependent endocytosis of virus by host cell (biological process, GO:0075512)
- ORF2: involved in, ISS
